Organism: Homo sapiens
Source: Probes & Drugs

Targets (5):
- PIK3CG (phosphatidylinositol-4,5-bisphosphate 3-kinase catalytic subunit gamma): inhibitor; biochemical pActivity 5.86
- PIK3CB (phosphatidylinositol-4,5-bisphosphate 3-kinase catalytic subunit beta): inhibitor; biochemical pActivity 5.47
- PIK3C3 (phosphatidylinositol 3-kinase catalytic subunit type 3): biochemical pActivity 5.6
- PIK3CD (phosphatidylinositol-4,5-bisphosphate 3-kinase catalytic subunit delta): inhibitor; biochemical pActivity 7.9; drug target
- PIK3CA (phosphatidylinositol-4,5-bisphosphate 3-kinase catalytic subunit alpha): inhibitor; biochemical pActivity 5.26

Compound: Acalisib
